# Shyness

Organism: Homo sapiens
Source: Harmonizome dataset DisGeNET Gene-Phenotype Associations
Set type: phenotype
Association: gene-phenotype associations curated from genetic association studies
Measurement: genetic association by data aggregation from genome-wide association and other genetic association studies

Discomfort and partial inhibition of the usual forms of behavior when in the presence of others. (Human Phenotype Ontology, HP_0100962)

Genes (9):
- AP4B1 (adaptor related protein complex 4 subunit beta 1)
- AP4E1 (adaptor related protein complex 4 subunit epsilon 1)
- AP4M1 (adaptor related protein complex 4 subunit mu 1)
- AP4S1 (adaptor related protein complex 4 subunit sigma 1)
- DPYD (dihydropyrimidine dehydrogenase)
- NONO (non-POU domain containing octamer binding)
- POLA1 (DNA polymerase alpha 1, catalytic subunit)
- RLIM (ring finger protein, LIM domain interacting)
- SETD2 (SET domain containing 2, histone lysine methyltransferase)

Link: https://www.disgenet.org/browser/0/1/0/C0037020
